Disease: autosomal recessive nonsyndromic deafness 25
Species: Homo sapiens
Database: Alliance of Genome Resources disease annotations
Description: An autosomal recessive nonsyndromic deafness that is characterized by prelingual onset with moderate to profound, progressive hearing loss and has material basis in mutation in the GRXCR1 gene on chromosome 4p13.
Identifier: DOID:0110483
Synonyms: autosomal recessive deafness 25; AUTOSOMAL RECESSIVE NONSYNDROMIC HEARING LOSS 25; DFNB25
Parent terms: is a autosomal recessive nonsyndromic deafness
Evidence codes: IAGP association of genotype and phenotype

Associated genes (1):
- GRXCR1 (glutaredoxin and cysteine rich domain containing 1): implicated, IAGP
